Disease: common variable immunodeficiency 12
Species: Mus musculus
Database: Alliance of Genome Resources disease annotations
Description: A common variable immunodeficiency that is characterized by recurrent infections and associated with hypogammaglobulinemia and that has material basis in heterozygous mutation in the NFKB1 gene on chromosome 4q24.
Identifier: DOID:0081154
Synonyms: CVID12; NFKB1 deficiency; NFKB1-RELATED CONDITION; NFKB1-RELATED DISORDERS
Parent terms: is a autosomal dominant disease; is a common variable immunodeficiency
Evidence codes: IEA electronic annotation

Associated genes (1):
- Nfkb1 (nuclear factor of kappa light polypeptide gene enhancer in B cells 1, p105): implicated via orthology, IEA based on NFKB1 (Hsa)
